autosomal dominant intellectual developmental disorder 2
Homo sapiens, Rat Genome Database disease ontology annotations

An autosomal dominant intellectual developmental disorder that has material basis in an autosomal dominant mutation of the DOCK8 gene on chromosome 9p24.

Identifier: DOID:0070032
Synonyms: autosomal dominant mental retardation 2; autosomal dominant non-syndromic intellectual disability 2; INTELLECTUAL DISABILITY, AUTOSOMAL DOMINANT 2; MRD2
Parent terms: is a autosomal dominant intellectual developmental disorder
Evidence codes: IAGP association of genotype and phenotype

Genes annotated directly (1):
- DOCK8 (dedicator of cytokinesis 8): IAGP from ClinVar PMID:28492532
